Set: PMC7017070 F7
Species: Homo sapiens
Database: Enrichr library PFOCR Pathways 2023
Study: PMC7017070
Set type: genes read from a pathway figure of a published paper
Resource: https://pfocr.wikipathways.org/

Genes (12):
CDKN1A CDKN1B HOXA1 JUN KIT MMP9 PTPN1 SCD5 SMAD4 STAT6 TIMP2 VMP1
